Organism: Homo sapiens
Source: Rat Genome Database disease ontology annotations
Evidence codes: EXP inferred from experiment; IAGP association of genotype and phenotype; IEP expression pattern; IMP mutant phenotype

Genes annotated directly (2):
- AR (androgen receptor): EXP from CTD; IAGP from OMIM; IAGP from ClinVar PMID:10221692; 25 more | treatment, IMP PMID:26942099
- GDNF (glial cell derived neurotrophic factor): IEP PMID:10447463

Disease: Kennedy's disease
A spinal muscular dystrophy that has material basis in an X-linked recessive expansion of CAG triplet repeats (glutamine) in exon 1 of AR gene encoding the androgen receptor.
Identifier: DOID:0060161
Synonyms: KD; Kennedy disease; Kennedys disease; Kennedy spinal and bulbar muscular atrophy; Kennedy Syndrome; SBMA
Parent terms: is a X-linked recessive disease; is a spinal muscular atrophy; is a Nervous System Heredodegenerative Disorders
